# anaphase variant

Organism: Caenorhabditis elegans
Source: WormBase phenotype annotations

Any variation in the stage of meiotic or mitotic cell division in which the chromosomes move away from one another to opposite poles of the spindle.

Genes whose perturbation gives this phenotype (2):
- klp-7 (Kinesin-like protein): (allele) WBPaper00047065
- lin-5 (Spindle apparatus protein lin-5): (allele) WBPaper00000008

Further genes annotated to more specific terms (1):
sep-1

Identifier: WBPhenotype:0002389
Parent terms: is a cell division variant
Child terms with annotated genes: anaphase I progression variant early embryo (1)
